# a-POT1 (POT1)

Organism: Homo sapiens
Source: Harmonizome dataset NURSA Protein Complexes
Set type: protein complex
Association: protein-protein complex associations by identification of protein in complex recovered using IP-MS
Measurement: protein complex by immuno-precipitation followed by mass spectrometry

Genes (58):
- ACD (ACD shelterin complex subunit and telomerase recruitment factor)
- CCT2 (chaperonin containing TCP1 subunit 2)
- CORO1C (coronin 1C)
- DNM2 (dynamin 2)
- EEF1A1 (eukaryotic translation elongation factor 1 alpha 1)
- EEF1A2 (eukaryotic translation elongation factor 1 alpha 2)
- EIF4A3 (eukaryotic translation initiation factor 4A3)
- ENOX1 (ecto-NOX disulfide-thiol exchanger 1)
- GATAD2A (GATA zinc finger domain containing 2A)
- GTF2I (general transcription factor IIi)
- HNRNPH2 (heterogeneous nuclear ribonucleoprotein H2)
- HNRNPK (heterogeneous nuclear ribonucleoprotein K)
- HNRNPU (heterogeneous nuclear ribonucleoprotein U)
- HSP90AA1 (heat shock protein 90 alpha family class A member 1)
- HSPA1B (heat shock protein family A (Hsp70) member 1B)
- HSPA1L (heat shock protein family A (Hsp70) member 1 like)
- HSPA5 (heat shock protein family A (Hsp70) member 5)
- HSPA6 (heat shock protein family A (Hsp70) member 6)
- HSPA8 (heat shock protein family A (Hsp70) member 8)
- HSPA9 (heat shock protein family A (Hsp70) member 9)
- HSPB1 (heat shock protein family B (small) member 1)
- KIF21A (kinesin family member 21A)
- KIF23 (kinesin family member 23)
- LMNA (lamin A/C)
- MAGED2 (MAGE family member D2)
- MATR3 (matrin 3)
- MRE11 (MRE11 double strand break repair nuclease)
- NACC1 (nucleus accumbens associated 1)
- NUMA1 (nuclear mitotic apparatus protein 1)
- PARP1 (poly(ADP-ribose) polymerase 1)
- PCBP1 (poly(rC) binding protein 1)
- PFKP (phosphofructokinase, platelet)
- PLOD3 (procollagen-lysine,2-oxoglutarate 5-dioxygenase 3)
- POT1 (protection of telomeres 1)
- PUM1 (pumilio RNA binding family member 1)
- RACGAP1 (Rac GTPase activating protein 1)
- RAVER1 (ribonucleoprotein, PTB binding 1)
- RIF1 (replication timing regulatory factor 1)
- RPLP0 (ribosomal protein lateral stalk subunit P0)
- RPS27A (ribosomal protein S27a)
- RUVBL2 (RuvB like AAA ATPase 2)
- S100A9 (S100 calcium binding protein A9)
- SEPTIN2 (septin 2)
- SEPTIN9 (septin 9)
- SMARCC2 (SWI/SNF related BAF chromatin remodeling complex subunit C2)
- SP1 (Sp1 transcription factor)
- TARDBP (TAR DNA binding protein)
- TERF2 (telomeric repeat binding factor 2)
- TERF2IP (TERF2 interacting protein)
- TINF2 (TERF1 interacting nuclear factor 2)
- TP53BP1 (tumor protein p53 binding protein 1)
- TPR (translocated promoter region, nuclear basket protein)
- TUBA1B (tubulin alpha 1b)
- TUBA3E (tubulin alpha 3e)
- TUBB (tubulin beta class I)
- TUBB4B (tubulin beta 4B class IVb)
- TUBB6 (tubulin beta 6 class V)
- VIM (vimentin)
